Organism: Homo sapiens
Source: Harmonizome dataset CCLE Cell Line Gene Expression Profiles
Set type: cell line
Association: gene-cell line associations by differential expression of gene across cell lines
Measurement: gene expression by microarray

High expression (710):
RIPPLY3, LOC284294, AMN1, NRTN, PTH, MBD2, LOC100505978, NGB, FRRS1L, DRD2, CIMIP1, RCAN2, TCF24, CABP7, DDX11, GREB1L, CLXN, NECAB1, REPS1, TEX9, CCDC59, GGACT, DYM, ANKRD6, GAD2,
GKAP1, DONSON, CEP41, GAREM1, RALYL, PWRN1, MIR9-2HG, PCDH9, PAX4, CIBAR1-DT, PMCHL2, CNMD, KRT9, GUCY1B2, LOC100128361, KCNH3, DPY19L2, DYNC1I1, CHST9, FOXN4, DENND5B, MCTP1, ADGRV1, LCMT2, OVOL2,
RALGAPA2, ADNP2, LOC400654, SP7, HAUS1, MED27, PSMC3IP, NR2F1, DACT1, EGFEM1P, SNCAIP, HERC2, NDUFA11, LPGAT1, INPPL1, CEP152, LRRC4C, CLDN5, ASB15, SCN1A, RAB3C, HEY2, SYTL4, PDE8B, IPO8,
PAQR4, EFTUD2, TXLNB, TRIM9, LINC01549, LOC401134, TXLNGY, OMD, CDH12, TSHZ1, SACK1F, CCDC34, LRRC34, CARTPT, ACTR3B, BTG3, CHRM4, SEZ6, PACRG, COL2A1, MPPED2, ZIC5, TMEM161B, SP8, DLX5,
CDC20B, KCNC2, MTERF2, RFX3, REC8, CAPRIN2, SCAPER, POLI, MYCNOS, CELF4, LOC100507560, LOC730236, ERICH5, DLG2, FAT3, OFCC1, PHIP, GPR83, SLF1, MEP1B, LINC00588, MEGF11, TMEM132E, ELAVL2, NEUROD4,
PPFIA2, DYNC2I2, COLCA1, JHY, NELL1, NEUROG2, XPA, SEM1, DLX6, G2E3, BDP1, KCNA1, TMOD2, BPIFC, ZBED8, MRAP2, MTRFR, ELP1, PTPRD, TPH1, CDIN1, ARB2A, SSTR2, SIX3, TOR2A,
SMAD4, ABRACL, PKIB, CCNO, NOL4, L3MBTL4, TPGS2, ACSL6, ZIC2, CCDC39, CRB1, LOC643201, PCCA, KLHL14, ATOH7, SOWAHA, GALNT16, CACNA1E, QSOX2, MICAL2, AHI1, GNAZ, TMEM132C, SLC18A1, KLHL2,
SLC17A6, DISP2, JAKMIP2, PAK3, UTRN, AUTS2, KIAA0087, TMEM74, LOC730101, KMT2C, CSTF3, LRIG3, INSM1, INTS7, TUBGCP3, ODAD1, ARHGAP36, TRMT9B, NPTXR, PIPOX, TMEM145, ADHFE1, STK39, KRTAP1-3, RNF217-AS1,
NDUFAF4, GFM2, CHODL, NR2E3, SLC25A25, EFHC2, TXNL4A, BHLHE23, HMGB3P1, KCND2, MYO5B, CYP21A2, IGSF9, RNF138, CSMD3, PHF14, VWA5B2, DCX, ST8SIA5, SPOCK3, NHLH2, SLC26A7, LRRTM1, BHLHE22, MAPK4,
H2AP, EZH2, NLGN1, CLIC6, CEP295, CALB1, RAB11FIP2, DCUN1D2, SECISBP2, MPPED1, NABP2, HIGD1A, QRFPR, PRELID3A, PCNA, MTMR7, HMGN3, FAM184A, COCH, TMEM178A, CCNE2, FABP7, ANAPC7, SYT17, TMEM181,
WDR90, UBE2T, DTNA, CAMSAP1, EWSAT1, UCN3, RASSF9, PPEF1, SMIM10, TMEM62, CLTCL1, EPB41L4B, CILK1, SOCS4, RAB39A, ESRRG, HTR3A, ANO4, EPB41L3, MYL6B, ZNF554, RIC8B, CCM2L, KLHL32, CENPW,
FAM171B, LGR6, MBD1, HEPACAM2, SIMC1, SYNGR4, TRMT11, PDE4DIP, TTC3, ZDHHC2, MTURN, NUP62CL, ZNF77, DEUP1, KCTD16, RADIL, H3-3B, IFT57, RELCH, MAGI2, ACAA2, PHYHIPL, DMXL2, DCDC1, GRIA2,
DCC, TIMM21, SCGN, DMAC2L, SLC4A8, TUBGCP5, DGKB, AP3M2, ROBO1, UNK, SULT1E1, PALM2AKAP2, RIBC2, BAALC-AS2, RXYLT1, ANKRD33, POU4F3, DLX3, SFI1, IER3IP1, HAGH, ALG13, FBXO9, DSCAM, LRP1B,
LOC389332, SCGB1D2, PP2D1, THOC1, RBBP8, ADAM22, LINGO2, CNGA3, EDN3, MMP26, CSPP1, CNTN1, EID2, RESF1, MEST, KLHL8, CDH7, LOC284837, CCP110, TIAM1, KIF5C, CHGB, LINC00242, FANCF, RFC4,
CEP192, SOX2, MELTF-AS1, NCAM2, TSHR, GLYATL1, CHRNA3, LHX9, KLHDC8A, ISM1, ADH1C, FKBP1A, ISL1, RTKN2, CHAF1B, DAND5, DHPS, THTPA, ENOX1, PWWP2A, STOML3, CCNH, LOC145845, CNTLN, ELAC1,
GHRH, RASL10B, PIGW, GPRIN1, ANKRD7, WWOX, DOP1A, LIN7A, CENPK, KCNB2, MS4A8, SMOC1, TLE1, SLN, CHD7, CRYBB2P1, SCML1, PIK3R1, FSTL4, MYCN, MYRIP, SESN3, MGC45800, IGLV5-45, HUS1B,
CHRNA5, TMTC4, PPM1D, PRDM4, GJA4, ETFBKMT, MTCL1, FUT9, DEK, NKAIN2, PRIMA1, ISLR2, IRAK1BP1, ADGRL1, CEP76, CRACDL, CDH24, CKM, ZDHHC22, TYMSOS, CHN2, AKAIN1, RRM1, GAS2L3, KCNQ3,
NUP188, RXRG, TMX4, TUSC1, AACSP1, PPP4R4, SUGP2, ANKRD35, SLC12A1, NAA40, SERGEF, FILIP1, OLIG3, CRHR2, TAGLN3, CEP162, PCDH8, WNT16, ATG4D, UNC5A, LRP4, CFAP119, SYTL5, PAGR1, FAN1,
METTL25, ENDOG, CLCA4, BTBD17, STX1A, CPLX2, FRMD6-AS1, RFX4, FNDC5, IMMP1L, UBE3A, HECTD2, RPS6KA5, HCRT, RETREG1, ZNF713, PRDX2, CALN1, DACH2, PRELID2, ELOVL4, HINFP, SLC25A13, POLE2, MRPL41,
CEP78, RNF182, CKB, ACTR6, FOXA2, LOC90834, ZBED8L, ZNF775, PEG3-AS1, GABBR2, SCG3, BLTP3B, OR51E2, ASXL3, GTF3C4, NEUROD2, PXMP2, ONECUT2, HDHD2, CDKAL1, AQP4, MCM8, MSX2, ARHGAP20, ELAPOR2,
TPPP3, GADD45G, FEN1, QSER1, USP3, OTP, GPR63, FLVCR1, CAMK2B, AMPH, PABIR1, ARHGAP19-SLIT1, GNG8, LOC100652972, ANKHD1, ZMAT4, ABCC8, RGS7BP, TTC39C, PIK3R2, TIAM2, NAPG, ENY2, GLRA3, PRMT8,
MIPOL1, DHRS7, FGF14, EBF2, HCG9, FOXD2, MATCAP2, PIAS2, AKAP5, RNF183, EYA1, EMX2OS, SYT4, LUZP2, CACNA1A, ACTL6B, HPCA, ERO1B, LOC401463, MIR7-3HG, NUSAP1, CFAP61, LHX3, DGAT2, GAS2,
MYO3A, COQ7, CLVS1, GRIA1, MCTP2, CDO1, C18ORF21, ARG1, SPATA45, MAPK8IP1, WDR7, ZIM2, ZNF620, HCN3, MEIS2, LRP5L, GRIN3A, TAFA1, CDH8, FSD1L, LGI2, PIGM, RAD54B, ELAVL4, UBN1,
SKAP2, ZBTB21, FZD9, GMNN, TTC13, UQCC6, AGTPBP1, RASL11B, APBB2, TMEM270, EYA2, SEMA6A, SETBP1, ACYP1, MAP1B, AKAP14, KCNMB2, SNORD114-3, GSTA4, SLC27A3, KLF13, KCNK10, SCGB2A1, LOC113230, RTTN,
REG1A, LDB3, SV2B, IER5, SVIP, NRSN1, PPP1R17, TBPL1, NELL2, NHLH1, UBE2G2, TUBA1A, LRRC10B, SLC35D3, ISM2, RGS16, KIFC2, UNC79, LRP2, NDST3, SDK1, RELN, PPP3CA-DT, SYBU, KCNH8,
PCSK2, RHBDL3, TXNDC16, IFNA21, LOC645321, FBXL16, MYO19, GDPD1, SLC1A2, PDXP, DNAJC24, NSRP1, ICA1, DDC, PMAIP1, KLHL41, TCL1B, HOXC9, MIB1, FLVCR1-DT, ZNF227, RMC1, RCOR2, MTCL3, GRK1,
PCSK1, PTGER3, TBCC, LOC100507353, EMX2, MARCHF6, PCDH19, AK7, TENM1, HINT2, KLHL1, CDK5R2, UBA2, LOC442028, SLC46A1, FANCC, SLITRK4, PEG3, PLEKHJ1, CBFA2T2, FAM222A, SNCB, SERPINI1, FKBP3, ARL4D,
IMPG1, SESN1, CDC45, KIRREL3, CFAP92, SLITRK5, TXNL1, TULP4, HOXA1, EPM2A, PXMP4, PDPK1, IGHV2-5, WDR25, ABCA3, FOXP2, WDR38, GRID2, ZNF397, SAC3D1, CEP131, NVL, SCUBE2, LOC100289092, MEX3D,
CAMKV, LOC145837, PPP4R1, AGAP1, AGXT, CRISP2, NTS, SMAD9, EML5, STXBP5L

Low expression (821):
SLC50A1 TNIP1 ERGIC1 ZNF592 CASP9 CASP12 LOC100499194 SLC6A4 GALNS SLC30A6 NPHP3 LHFPL2 TMEM234 CDHR1 ARIH1 HIF1AN BTN3A1 ACTR2 SPEM1 FOLH1 ACOX3 RAMP3 HADHB DAAM2 CBY2
B4GALT4 ARFGEF2 BCL10 AP1G1 TICAM1 NPHS2 ZNFX1 NCDN MBNL1 LOC100506606 RAB21 MYLK4 OSTC CD226 VMA22 TP53RK MSRB2 OMA1 PIP4K2A GPR108 NKAIN4 ZFX TTC23 KRT84 RUFY3
GPR12 TRBV24-1 TPD52L2 MTM1 QTMAN CAMK1G KCTD18 CMTM6 INSIG2 OST4 NQO2 HEATR5A PRIMPOL MTHFSD STARD3 CA5B TRIP10 ITSN2 MCU SLC25A42 STAM2 TTC7A DNAJC13 KIF16B CALCOCO2
ACSF2 SLC25A37 ZFAS1 LLGL1 PRAP1 SLC66A3 SLC35H1 GNGT2 WIPF2 ARSB UNC45A TIMMDC1 ANO10 AK8 QTGAL SCAND2P ARPC2 MRPS22 RGS12 ABHD4 SPIN4 HOPX SMYD5 STAU1 CAPZB
LINC00310 PRDX6 AMFR FAM225A SNX17 SLC1A5 STX8 SAYSD1 TTC41P SSR3 CD3E IQSEC2 HIPK1 KLK5 DQX1 ZXDB PDIA6 TMEM150A TXNDC12 STX16 PLIN3 TMEM167B SLURP1 SELENOT ZNF217
CDH16 DNAAF8 HERC4 ADAP1 BFSP2 LILRA3 SULT1A2 CHST5 CSF1 FPGT DRAM2 PCDHA2 GYG1 KPNA4 OR5P2 AAK1 CMTM7 HTR3B CARNS1 RAB7A GPATCH3 ACP6 RILPL2 RMP64 RAB10
BDH2 ANKRD53 HRC FAM167B GATB PHYH LGI1 PLA2G15 TMCO4 MEDAG NFKB1 TSGA10IP EEF1AKMT3 C22orf23 OR2F1 CNNM4 QDPR SPRED2 OTUD1 LPP MRGBP ZSCAN2 TMEM184C TAP1 RAB22A
CAP1 ZDHHC7 LOC100505727 GM2A FHIP2A MFSD1 TOP1MT FAM151A SLC7A8 TMBIM4 BABAM2 UTP3 KRT82 NLGN2 COMMD6 SORCS1 HADHA PUS10 PIGR CEBPB MINK1 CNN2 SZRD1 RHOC MYCT1
MORF4L1 NEO1 LOC100507501 ALDH4A1 PHAF1 GK2 GPBP1L1 LMTK3 MPV17 TMEM127 NRDC DNAH6 RTF2 GOLGA1 SLC9A8 PLCD1 UGDH OSER1 SELPLG GRINA SLC12A6 TGM5 PDPR HTRA2 NCOA3
CNNM2 STAT1 RAB1A TVP23C TMEM72-AS1 IGIP SLC6A20 CAV3 LOC100506406 NT5DC4 TRIM21 SLAIN2 MAP2K5 GANC SHFL TOMM34 CFAP96 SMURF1 PRPF40B UBA6 EPC1 ZNF438 RUSC2 FRS2 NXPH3
PHKG1 EFCAB14 TTPAL GLG1 RPL37A FAH NIT2 PLIN4 IL6ST SHC1 MEIS3 DAW1 IKBIP ZSCAN20 RNF7 TEK SSUH2 RPS27A ATXN1L TMEM43 PLEKHN1 TINAG ZSWIM1 SAMD10 CREG1
NME6 SMO AK2 OTOF GLTP EDEM1 NEK11 ACADSB POFUT4 ZMPSTE24 TMCO2 SCAMP2 TFDP2 GALNT2 DUSP3 GALNT10 LOC100506371 LDAF1 LST1 PHLDB3 NUDT16 LRFN1 RBM43 TSSK2 DCAF17
PSMB10 LIPA STIMATE CWF19L1 NFAT5 H6PD LSMEM2 CD34 REN COQ10B CRP RAPGEF3 PSMA5 SMARCAL1 SCAMP4 HTR2A RPL11 PRAMEF11 CCDC102A SLC38A7 LRRC41 TRIP12 CXCL9 ADPGK KLHL5
CAB39 OXSR1 MTF1 GASK1A SIRPB2 PLCB2 CEPT1 FBXO31 ARFGAP1 RWDD3 TM2D1 CSDE1 PIGF DARS1 CLIP2 FAM149A FAM199X PLEKHB2 PSMD14 MBTPS1 COMMD3 WASF2 CD276 FLII USO1
LINC00687 TLR8-AS1 INTS13 ASB13 MOB1B TSC22D4 ADGRE3 PEX11A SH3KBP1 PRX C11orf86 MOB1A CASP7 DNAJC27-AS1 RPS6KA2 EMC1 HVCN1 MSN RNF181 PURA TRIM78P LINC00347 ZNF575 LOC100507330 GRSF1
ORAI3 PLXNB3 TMEM120A NFKBID WNT3 ABI3 ATP13A4 NAA50 NCOA5 SCGB3A1 STARD3NL TRAPPC12 RABL3 SELL LOC285847 FCER1G LOC100506107 UBE2Q2 KPNA6 SLC6A16 CPLANE2 EVPL PDLIM3 NLRP3 ITGB5
RAB29 TLR6 DEFB118 TUBB4A RBMS2 TSC22D2 ESR1 MCFD2 CEACAM8 GLB1L CLRN1 BLVRB PML RCCD1 FNDC9 GDPD3 PPARD STK3 ABCC6 NAGS RNF13 TRIM5 JOSD2 APOB RUNX1
LOC100652824 SNAP23 BLCAP NTRK3 GRAMD4 TOR1AIP2 ISY1 CHRND LOC100506476 ACTR3 N4BP1 UBE4B HCRTR1 NYAP1 GDI2 TMEM102 GNAI3 LOC100129935 ERLEC1 CDK20 FMNL1 HLA-E STK11IP IDH1 FAM89A
KLK9 YIPF1 TMEM40 RNASET2 CALML3 YPEL5 ZNF503 LY6G6C TMEM174 ATP7A ERMAP PDCD6IP BPIFB4 TK2 TNIP2 MMAA ITM2C ABCG5 CLN5 SLC10A3 HHATL SUPT7L CCDC91 POLD4 UGT3A1
RPS6KA4 REST ZNF319 PDK1 MRPL43 ALOXE3 PLEKHG1 LASP1 PFKFB1 OPTC PLSCR2 TMEM33 EEF1AKMT1 RBMXL2 GIGYF2 FER1L6-AS1 OR52A1 BBX LOC100652999 TMEM198B GZMK NUP210L MOCS2 CLCF1 PARP14
XPNPEP1 TRPC7 SPATA22 NABP1 PRMT2 NPC2 HCCAT5 KPNA1 TBC1D9B ZNF593 DHRS9 NR1H4 PBXIP1 EFR3A TAP2 SNIP1 PACS1 HIVEP2 SLC9A6 IL12RB1 EIF3I TMEM229B LINC00320 TPRG1L PIEZO1
ACRBP ANG JCHAIN SH3BGRL3 CACNA1I AAMP ALS2CL PRG2 TAOK3 LCN1 DHX38 PPM1K TMEM87B ERGIC2 SLC75A1 HPS6 ATP8B3 C14orf180 POM121L9P PEX11G COPB2 NOBOX SYT15 WDR1 MYCL
PPARA DTX3L MB21D2 HLA-G INO80D IRAG1 LOC100506014 CLEC3B CYTH4 UBE2L6 LOC100507194 TMEM232 NEIL2 SDHB HYAL1 STAT6 LIPT1 PI4K2A LRRC8D SFTA1P CSGALNACT1 TTLL6 ALG10 CTDSP1 TTC27
LOC729173 AIG1 LOC100506860 DUS2 TRIOBP BIN1 UPRT MAP2K3 ART5 TBC1D32 ANKRD31 TMEM87A DRC5 MBD3L1 LOC143188 TCL6 COX7A2L RNF123 TRIM8 MAN2B2 NBAS PARP9 SSU72 SPATA31F2P DNAJB14
GPHB5 SPINK6 LILRB5 TMEM39A ELMO2 RGSL1 PLAC4 CDC42EP1 CTBP1 LAP3 RXFP2 CTDNEP1 DOCK5 ADAM17 WBP1L LOC100506870 LOC100289495 HMG20A CDC42 CIB1 PCDHB11 IFT88 SLC2A9 DRC1 SEC11A
ALDH1A2 ALKBH5 PARP8 DCBLD2 SRBD1 SLC35D1 LRRC3 TTTY5 CSNK1G2-AS1 CASP8 IRF2 STK4 TMEM235 DCTN1 CATSPER1 MOB3C CAB39L CD274 ELOVL1 VPS39 BCO1 DNPEP SLC45A4 B3GNT3 KAZALD1
PLEKHA3 DNAJB12 RNPEPL1 FAXDC2 AMPD2 RAP2C GPHN ITGAM MIGA1 MRGPRG-AS1 GMPR RAB5A PPP4R3B TGOLN2 PANX2 MTA3 OBSCN C6 DHX32 ETV6 SP110 TEX44 RASA2 SERINC3 ALPG
ETNK2 OR51B4 SLC8B1 MYBPC3 LOC100506858 GPR156 IL1RAP PREB DNAJB2 SERPINC1 RPS24 SPACA9 SLC33A1 PEAK1 ADCY6 ELMOD3 INSRR MAGT1 PSMD10 GPN1 CLDN9 TMED3 YIPF4 ISG15 FBH1
GPR101 KIAA0319L CAMK2G TRDMT1 TYMP GHITM ICOSLG SERP1 EHBP1L1 ADAM5 STN1 PIGV SLC30A7 ARAP3 RNF6 TRAPPC2L DUSP11 HDAC11 LRRC72 SLC25A12 MAP4 UBXN10 E2F4 CD160 POLE4
CHST6 GABBR1 MPIG6B RIOX2 GTF2E1 LRRC23 LINC00092 CCL11 SMOX RAB11FIP5 ARPC4 ZSWIM7 BPIFA2 ABTB1 LOC340074 NECAP2 GMPPA CTSE LORICRIN MS4A6E ATG9A CFAP97 NPTN ABCD1 CCR1
GFAP WDR37 CHRNB1 DDOST GORASP2 MOV10 CCDC17 SNX18 ATOSB CC2D2B LINC00327 PIK3C2B KCNA10 CAPNS2 RER1 KRTAP4-1 KDM8 PLG PSG4 SIDT2 PRKACG WASHC3 ACO1 TMEM63A KIR2DL4
MICU1 PPP1R3A AZU1 CTSA LOC100507424 PCNP TSSK3 SH3D19 PLEC ZYX CASP10 DRD5 BORCS6 BACH2 FNDC8 METRNL ESR2 FTCD PTGS1 IQSEC1 SEC61A1 UGP2 YWHAB ATG3 LOC285593
APAF1 ZNF300P1 CLCN3 ASCL3 XYLT2 TNNT2 TRUB1 IMPA2 PNMA3 HRG MYH1 KCMF1 COPG1 CRAT PLEKHA8 C3orf62 NRBF2 UPK2 MYBBP1A RHOQ FASTKD2

Set: NCIH69
Human Caucasian lung small cell carcinoma cell line. (BRENDA Tissue and Enzyme Source Ontology, BTO_0003022)
